Gene list: MP_DECREASED_SUSCEPTIBILITY_TO_ORTHOMYXOVIRIDAE_INFECTION_INDUCED_MORBIDITY_MORTALITY
Species: Mus musculus
Database: MSigDB 2026.2.Mm, Mammalian Phenotype Ontology
Description: decreased likelihood that an organism will display the expected moribund state caused by an Orthomyxoviridae infection or from components of or toxins produced by a virus from this Family
Exact source: MP:0031045

Members (5):
- Havcr2 (hepatitis A virus cellular receptor 2)
- Igdcc4 (immunoglobulin superfamily, DCC subclass, member 4)
- Ncr1 (natural cytotoxicity triggering receptor 1)
- Olah (oleoyl-ACP hydrolase)
- Tmprss2 (transmembrane protease, serine 2)
